Organism: Mus musculus
Source: miEAA, GO Annotations indirect mature

microRNAs (138):
mmu-miR-3057-5p, mmu-miR-326-3p, mmu-miR-378b, mmu-miR-3088-3p, mmu-miR-362-3p, mmu-miR-709, mmu-miR-212-3p, mmu-miR-10a-5p, mmu-miR-694, mmu-miR-130b-3p, mmu-miR-185-5p, mmu-miR-431-5p, mmu-miR-125b-5p, mmu-miR-34a-3p, mmu-miR-15a-5p, mmu-miR-93-5p, mmu-miR-106b-5p, mmu-miR-181d-5p, mmu-miR-876-5p, mmu-miR-148a-3p, mmu-miR-199a-5p, mmu-miR-17-3p, mmu-miR-31-5p, mmu-miR-1897-5p, mmu-miR-199a-3p,
mmu-miR-3473a, mmu-miR-125b-1-3p, mmu-miR-29b-2-5p, mmu-miR-1192, mmu-miR-30a-5p, mmu-miR-466i-3p, mmu-miR-143-5p, mmu-miR-200b-3p, mmu-miR-129-5p, mmu-miR-451a, mmu-miR-466d-5p, mmu-miR-339-5p, mmu-miR-5130, mmu-miR-342-3p, mmu-miR-200c-3p, mmu-miR-669e-5p, mmu-miR-106a-5p, mmu-miR-136-5p, mmu-miR-449a-5p, mmu-miR-1968-5p, mmu-miR-126a-3p, mmu-miR-1960, mmu-miR-28c, mmu-miR-23a-3p, mmu-miR-503-5p,
mmu-miR-466l-3p, mmu-miR-19b-3p, mmu-miR-495-3p, mmu-miR-466l-5p, mmu-miR-665-3p, mmu-miR-17-5p, mmu-miR-1199-5p, mmu-miR-16-5p, mmu-miR-351-5p, mmu-let-7c-5p, mmu-miR-20a-5p, mmu-miR-329-3p, mmu-miR-296-3p, mmu-miR-291b-3p, mmu-miR-222-3p, mmu-miR-145a-5p, mmu-miR-1a-3p, mmu-miR-297a-5p, mmu-miR-200a-3p, mmu-miR-7b-5p, mmu-miR-181c-5p, mmu-miR-501-5p, mmu-miR-340-5p, mmu-miR-27a-3p, mmu-miR-324-3p,
mmu-miR-706, mmu-miR-466f-3p, mmu-miR-23b-5p, mmu-miR-182-5p, mmu-miR-376b-3p, mmu-miR-335-3p, mmu-miR-543-3p, mmu-miR-298-5p, mmu-miR-138-5p, mmu-miR-301b-3p, mmu-miR-433-3p, mmu-miR-9-5p, mmu-miR-132-3p, mmu-miR-30c-5p, mmu-miR-146b-5p, mmu-miR-24-3p, mmu-miR-150-5p, mmu-miR-146a-5p, mmu-miR-141-3p, mmu-miR-152-3p, mmu-miR-5101, mmu-miR-101b-3p, mmu-let-7e-5p, mmu-miR-223-3p, mmu-miR-362-5p,
mmu-miR-125a-5p, mmu-miR-19a-3p, mmu-miR-140-5p, mmu-miR-122-5p, mmu-miR-882, mmu-miR-26a-5p, mmu-miR-3102-5p, mmu-miR-155-5p, mmu-miR-466k, mmu-miR-148b-3p, mmu-miR-133a-3p, mmu-miR-124-3p, mmu-miR-377-3p, mmu-miR-541-5p, mmu-miR-2136, mmu-miR-466i-5p, mmu-miR-27b-3p, mmu-miR-181b-5p, mmu-let-7b-5p, mmu-miR-101a-3p, mmu-miR-30e-5p, mmu-miR-3572-3p, mmu-miR-126a-5p, mmu-miR-7a-5p, mmu-miR-181a-5p,
mmu-miR-3095-3p, mmu-miR-1894-5p, mmu-miR-210-3p, mmu-miR-10b-5p, mmu-miR-344f-5p, mmu-miR-687, mmu-miR-425-5p, mmu-miR-23b-3p, mmu-miR-7578, mmu-miR-144-3p, mmu-miR-107-3p, mmu-miR-28b, mmu-miR-20b-5p

microRNA set: positive regulation of miRNA transcription (GO:1902895)
